Organism: Danio rerio
Source: Alliance of Genome Resources curated wild-type expression
Aspect: zebrafish anatomy

Genes expressed here (5):
- arr3a (arrestin 3a, retinal (X-arrestin)): (Larval:Protruding-mouth, RNA in situ) PMID:39531499; (Larval:Day 4, RNA-seq) PMID:39531499
- opn1mw1 (opsin 1 (cone pigments), medium-wave-sensitive, 1): (Larval:Day 4, RNA in situ) PMID:27058886; (Larval:Protruding-mouth, RNA in situ) PMID:26180064
- opn1mw2 (opsin 1 (cone pigments), medium-wave-sensitive, 2): (Larval:Protruding-mouth, RNA in situ) PMID:26180064
- samd7 (sterile alpha motif domain containing 7): (Larval:Day 4, RNA-seq) PMID:39531499
- slc1a2a (solute carrier family 1 member 2a): (Adult, immunohistochemistry) PMID:28612046

Structure: green sensitive photoreceptor cell
Identifier: ZFA:0009223
Synonyms: green sensitive photoreceptor cells
Parent terms: is a photopic photoreceptor cell
